Gene list: mll4
Species: Homo sapiens
Database: Harmonizome dataset GeneRIF Biological Term Annotations
Set type: biological term
Association: gene-biological term associations from literature-supported statements describing functions of genes
Measurement: association by literature curation

Genes (7):
KMT2D KMT2B KMT2A KMT2C KMT2E KDM6A SMARCB1
